Organism: Rattus norvegicus
Source: miEAA, GO Annotations indirect mature

microRNAs (3):
rno-miR-29a-3p, rno-miR-21-5p, rno-miR-9a-5p

microRNA set: myelination in peripheral nervous system (GO:0022011)
